Phenotype: Senile plaques
Species: Homo sapiens
Database: Human Phenotype Ontology gene annotations
Description: Senile plaques are extracellular deposits of amyloid in the gray matter of the brain.
Identifier: HP:0100256
Synonyms: Braindruse; Neuritic plaques; Senile druse
Parent terms: is a Atrophy/Degeneration affecting the central nervous system

Genes with this phenotype in their diseases (11):
- ABCA7 (ATP binding cassette subfamily A member 7): Alzheimer disease 9 (OMIM:608907)
- APOE (apolipoprotein E): Alzheimer disease 4 (OMIM:606889)
- CHMP2B (charged multivesicular body protein 2B): Progressive non-fluent aphasia (ORPHA:100070, occasional)
- GRN (granulin precursor): Progressive non-fluent aphasia (ORPHA:100070, occasional)
- MAPT (microtubule associated protein tau): supranuclear palsy, progressive, 1 (OMIM:601104, 1/1); Progressive non-fluent aphasia (ORPHA:100070, occasional)
- PRNP (prion protein (Kanno blood group)): Inherited Creutzfeldt-Jakob disease (ORPHA:282166, frequent)
- PSEN1 (presenilin 1): Progressive non-fluent aphasia (ORPHA:100070, occasional)
- PSEN2 (presenilin 2): Alzheimer disease 4 (OMIM:606889)
- TMEM106B (transmembrane protein 106B): Progressive non-fluent aphasia (ORPHA:100070, occasional)
- TREM2 (triggering receptor expressed on myeloid cells 2): Alzheimer disease 17 (OMIM:615080); Progressive non-fluent aphasia (ORPHA:100070, occasional)
- VCP (valosin containing protein): Progressive non-fluent aphasia (ORPHA:100070, occasional)
